Organism: Homo sapiens
Source: miEAA, HMDD precursor

microRNAs (9):
hsa-mir-155, hsa-mir-184, hsa-mir-206, hsa-mir-363, hsa-mir-494, hsa-mir-542, hsa-mir-9-1, hsa-mir-9-2, hsa-mir-9-3

microRNA set: Waldenstrom Macroglobulinemia
